precorrin-2 C20-methyltransferase activity
Pseudomonas aeruginosa PAO1, Gene Ontology annotations

Catalysis of the reaction: S-adenosyl-L-methionine + precorrin-2 = S-adenosyl-L-homocysteine + H+ + precorrin-3A.

Identifier: GO:0030788
Parent terms: is a S-adenosylmethionine-dependent methyltransferase activity
Aspect: molecular function
Evidence codes: IEA electronic annotation

Genes annotated directly (1):
- cobI (precorrin-2 C(20)-methyltransferase): enables, IEA
